Organism: Candida dubliniensis CD36
Source: Gene Ontology annotations
Aspect: cellular component
Evidence codes: IEA electronic annotation

Genes annotated directly: located in, IEA (16):
CD36_60860, TOP1, CD36_22530, PAPalpha, CD36_05760, SSB1, GLE2, TSC11, YRB1, AUT7, PIN3, RAY38, AGE1, CLA4, TRY3, MVD

Further genes annotated to more specific terms (5):
LAS1 TSC2 NCS2 LEU1 CD36_41500

GO term: cytosol
The part of the cytoplasm that does not contain organelles but which does contain other particulate matter, such as protein complexes.
Identifier: GO:0005829
Parent terms: is a cellular anatomical structure; part of cytoplasm
Child terms with annotated genes: 3-isopropylmalate dehydratase complex (1); TSC1-TSC2 complex (1); Las1 complex (1); sulfurtransferase complex (2)
